Organism: Gallus gallus
Source: Gene Ontology annotations
Aspect: biological process
Evidence codes: IBA biological aspect of ancestor

Genes annotated directly (1):
- TMEM27 (transmembrane protein 27): involved in, IBA

Further genes annotated to more specific terms (4):
ARL6IP1, GRIN2B, SLC17A8, SYT4

GO term: positive regulation of amino acid transport
Any process that activates, maintains or increases the frequency, rate or extent of the directed movement of amino acids into, out of or within a cell, or between cells, by means of some agent such as a transporter or pore.
Identifier: GO:0051957
Synonyms: positive regulation of amino acid transmembrane transport; up regulation of amino acid transport; up-regulation of amino acid transport; upregulation of amino acid transport
Parent terms: is a positive regulation of amine transport; is a regulation of amino acid transport
Regulates: positively regulates amino acid transport
Child terms with annotated genes: positive regulation of L-glutamate import across plasma membrane (2); positive regulation of glutamate secretion (2); positive regulation of proline import across plasma membrane (1)
